# hypoglossal nucleus, right

Organism: Homo sapiens
Source: Harmonizome dataset Allen Brain Atlas Adult Human Brain Tissue Gene Expression Profiles
Set type: tissue
Association: gene-tissue associations by differential expression of gene across tissues
Measurement: gene expression by microarray

High expression (1642):
CFAP97D1, ANGPT4, GGT8P, FLT3LG, SNPH, CCN5, GLYATL2, BIRC7, APLN, STAT3, RORC, CDK15, IL23A, USHBP1, OBP2B, DLEU1, LCP2, EFNA4, KLK15, SSC4D, TBXA2R, CDC20, SLC35G3, ZFYVE1, IL20RB,
SPRING1, DMRT1, ST3GAL6, TAPT1, KIR2DL4, UTS2, OR1K1, CYP26C1, HTR3C, TSPAN8, FADD, OR4P4, MAP3K19, PNKP, COL14A1, LIMS3, TSPY1, TLN1, PNPLA1, ZNF687, CPSF2, CDK2, DDX11L2, ZNF324B, SKAP2,
IL12RB1, MANEAL, HS1BP3, CRLF2, BLVRB, FAM194C, RNF144B, MIOX, OR2B2, EIF3B, SLC35A2, MAGEA6, PIF1, FOXI1, CLDN6, MMP25, PPP1R27, MS4A15, GSX1, SLC1A7, HUS1B, HPS3, RTP2, LOC100507530, MIR1915HG,
KY, ADH1C, POLR3G, MNX1, TUBA1C, VKORC1, LGI4, PLPP1, KCNMB1, WFS1, ACOT11, IMPDH1, CSE1L, GDPD3, PF4, PDLIM7, NDEL1, ATP2A1, LOC100288560, GGTLC1, OR7A10, CPZ, STARD8, CYB561A3, TRPM5,
NAPSA, SLC39A8, FAM3B, INPPL1, ISOC1, RIOX2, PLS3, GPHB5, KLHDC7B, FOXF1, CRNN, CHODL, AFAP1L1, OLFM2, GPR3, SH3PXD2B, NLRX1, PLA2G2D, LRP5, EMC6, PPP1R3D, MIP, OR6K2, AKR1B10, SCARF1,
HSPB6, TZMP1, TMSB4XP8, CAPN2, RNASE4, RGS19, CNBP, LINC01233, SLC28A1, NDUFAF3, TRIP10, SAMM50, PLEKHF1, CABYR, ANO9, SLC52A3, ROM1, FAM138F, SCAMP4, UNC93B5, RAB22A, LIMS2, LITATS1, KCNJ14, PRSS38,
PRR23A, ATL3, LMAN1L, SLFN12, RAB3D, CCDC166, MPPE1, MGC34800, GAFA1, FGF7P3, CAVIN3, FGF4, NLRP11, IZUMO2, ZNHIT1, TMEM176A, RPP25L, JOSD2, FCN1, MUC1, ERG, RFXANK, RPL34-DT, NR0B2, RGS9BP,
CEP85, SERINC4, CR1, DEFB130A, AGTPBP1, RABEP2, ZBTB3, ITGA7, CALCB, VASP, LOC440292, FRMPD3, GNG12, SUSD2, ENTREP3, LTBR, ZDHHC3, HOXC12, ASB6, PPP1R3B, CD59, HAMP, C19orf38, NUDT5, KXD1,
PGF, PRPH, CFAP46, SLC17A4, PRAF2, PPP1R18, PYGM, LCP1, HMX1, PSTPIP1, SPACDR, APOBEC3D, BRMS1, TMEM176B, FUT7, LDLRAD2, FXYD3, TK2, MAPKAP1, FLNC, MPZ, INKA1, LYSET, OXLD1, HSPA12B,
EMC10, SACK1E, KRT85, CNTFR, ZFPL1, NEBL, SMAGP, MMEL1, SBSPON, CHKA, LAYN, ACTL10, AGFG1, TNS1, SLC67A1, CATIP, DND1, CIMAP1B, RTRAF, CYB5R3, DAB2, OR13H1, B3GALT4, APOL3, DEFB104A,
EPB41L3, DHX37, KCND1, SHOX, DEXI, TAAR2, FGFR4, SPOPL, FAAH, NELFE, ACTL7A, FRZB, BAX, ISOC2, DGKQ, ALG14, DBX1, SEC61A2, TRIM16, CC2D1B, HOXA7, CLASP1, AHNAK2, IAPP, OSGIN1,
KLF16, PRICKLE3, NEFH, SLC4A2, MRPL55, TMEM79, MCAM, AGGF1, IL36A, MACC1, TFPI, RFPL4A, HPN, SSTR4, PAQR8, PRF1, GATA1, ACP2, DBX2, MPO, C1orf226, MSLNL, PCDHB19P, LIPT2, ADA2,
CTSZ, SMO, SLC10A7, TIMM50, ACADVL, OR9A2, FAM215A, MFAP4, SAMD4A, SIGLEC14, NEFL, ACKR4, MYADML2, DHODH, COX4I2, OR2T33, EHMT1, FLOT1, HIF1AN, DLL1, HSPB1, HTRA3, TUBA3D, PRUNE2, SLC13A5,
SPHK2, FECH, ME1, HOXD8, ANXA2, TMEM60, ACVRL1, GRHL3, TBC1D19, CBLC, ALG3, VARS1, VSIG2, MRPL11, PCDH12, CTTN, VRTN, MAP2K7, IPO4, CHCHD5, BIN3-IT1, IGF2, ECSCR, ARHGAP19, TMEM125,
TSACC, SLC16A5, SLC35F2, SLC30A2, CEACAM1, LOC148709, CALCRL, COL6A6, FYCO1, CIMIP2A, DNAJB6, HCFC1, KCNJ16, LOC401480, OR52B6, TJP3, FAF1, FBLN2, PIM3, OLIG3, TAS2R60, CAVIN1, HOXB9, FLJ45482, CXCL6,
IL31, CCSER2, MPDU1, MINDY3, SPINDOC, SARDH, UGT3A1, SCGB1D1, MC5R, ACRBP, E2F1, REXO2, OTOS, FTH1P14, RND2, S100A10, POMGNT2, KIFC3, ITGB1, GIMAP6, DIPK2B, UBAP1, ST14, CACTIN, WAS,
GLYATL1P4, FREY1, SNAI1, PARD6G-AS1, FAM178B, DKFZP434A062, MROH5, ST6GALNAC1, SPIRE2, ARSI, RGS13, TBL3, ASAP3, FAM89A, IL22RA2, FAM174C, AR, ZC3H10, C10orf90, ZFAND3, CGB5, RNF26, CYP11A1, VSTM2B, HRH4,
LOC729173, SLC22A25, SLC16A3, MSRB1, REXO1, JAGN1, MYBPH, E2F2, SMIM14, SEC14L5, FOXL2, HMBOX1, ARHGEF5, TBX5, ZBTB7B, PLA2G12B, ATR, STAP2, OR13C8, POFUT4, SLC20A2, PITX3, GXYLT2, ALG12, MAFK,
WBP2, ZNF488, RAC3, DNAJB13, TSPAN33, PLA2G5, ANXA2P1, CA5B, PIMREG, CLCA1, RIPOR3, ARMCX6, KRT71, C1QTNF1, PNP, ROBO4, DNAJC22, UBD, P2RY2, NPY6RP, PEDS1, LRRC8E, URM1, EXOC3L1, KPNA1,
GBE1, DUSP9, DCAKD, RXFP3, ZNHIT2, PSG7, ALDH1B1, SLC22A11, SLC35A4, LSR, POU2AF1, MAGEC2, LOC100130331, SOX17, CD99, PSKH1, KRTAP11-1, MUL1, NPR3, TPD52L2, SOX3, HTATIP2, RPL13AP17, OR10G8, DTD2,
CYSTM1, UBE3C, THEMIS2, LTB4R2, GPNMB, C2CD4D, LMO1, CLCN5, SLC27A6, RBM28, LAPTM4B, TAT, PDGFD, ANKRD53, SCFD2, SIGLEC5, GPR31, CYP4F8, TNIP1, FBXO24, MNX1-AS1, RBPJL, LINC02076, OR2A20P, PTGES,
CA5A, TMEM86A, MRPS27, FLI1, TASL, TM4SF18, SERTAD1, SCARB1, ANO7, NOC4L, ALDH3B1, OR4K1, MAPKAPK2, GSTZ1, CRBN, ADAMTSL4-AS1, PRRG4, TDRD10, FMOD, MYBPC3, DCAF12L2, VSIG10, OR4A15, LILRB5, CDA,
SYT11, SLC7A6, ESYT1, GALE, NUBP2, CAGE1, LMNTD2, TBC1D9B, FURIN, HEPACAM, ATP1B2, LOC100240735, C2CD4B, ADAMTSL5, ACER1, RHOBTB2, FTMT, SPINK8, CRACD, PLAT, EHD4, METAP1D, EIF6, RECQL5, LRP5L,
SLC9A2, NAP1L1, ELANE, POLR2J2, PPP1R3G, CHIA, EXT2, LMOD2, OSR2, VASN, PDE6G, KRT17P5, CHAT, AGTRAP, ACTBL2, RBM42, CD151, TMPRSS15, CETP, OR2Y1, HMBS, CEL, ITGB5, CPS1, SCRG1,
ACLY, VSIG1, CUTC, TADA3, NOTCH4, C1S, OR52W1, GAL3ST2, RGL3, CES1, LGALS1, MSTO1, PLCD4, ANKRD35, WASH7P, MYH7B, CABP7, RFLNA, SLC25A20, FOXN3-AS1, GDF6, ADGRD1, ENPP7, IL3RA, ISX,
NECTIN2, GSTK1, GPR37L1, LINC00315, IL17A, TMX4, F10, NCOA7, FBLIM1, FKBP6, CLEC10A, OAZ3, WDR81, FOXM1, OR2W3, MINDY1, ADAM6, ANKRD9, SOD3, LINC02870, S100A6, HOXA5, PHLDA2, C1orf210, HMSD,
PADI4, ADIG, CNGA1, INSYN2B, PPP1R1C, TDRD7, CDC42EP1, HYAL3, HAPLN2, BACE2, TBC1D2, LRRC52, VWA1, LILRA3, LAMP1, FAM8A1, ENG, JAK1, CSTF2T, TSPO, PRDX6, GPR146, C2CD2, KCTD5, FAM187B,
SLC40A1, HMG20B, HOXB6, CHCHD7, CAPRIN2, LOC100130938, ACTRT2, AVEN, SLC7A14, LINC00442, NF1, PRXL2B, SSX5, LINC01565, CDCA3, RET, OR10A5, ZNF688, BST1, ZDHHC12, ESPL1, FAM90A27P, RAD51, G6PC3, PRLH,
DPH3, OR13C4, CLDN1, KMT5A, OR5K3, FOXL1, ZNF20, LILRP2, GPD1, GPR39, PLA1A, UBE2A, BLOC1S5, TYR, NOTUM, PLD4, CDK2AP1, LINC02875, PAX1, LOC400099, ALOX15B, SH3BP2, OR2A2, SLC48A1, SLC35C1,
NFKB2, NSUN4, GRTP1, NPC1L1, FXYD5, DHCR7, CSF1, SF3B5, ORMDL2, TNFRSF1A, HSD3B7, HOXD1, POR, SLC38A12, MARCKSL1, COPG1, KCNK5, TRIM5, ECE1, RHCE, GLRA1, ALX1, ITPR3, MTARC1, BCAM,
KRTAP19-7, ANXA5, UBXN8, CFL2, LOC648987, EDA, NACC2, ADAM15, LIMS1, TMEM151A, HOXA4, LTBP4, LEPROTL1, LYL1, POTEKP, ADGRF2P, GLB1L2, ZSCAN5A, TEX261, KRTAP20-3, CPPED1, MRM1, STARD7-AS1, TLX1NB, SHE,
MYORG, NCCRP1, OR2A9P, TULP2, MRGPRE, SH3TC1, SPR, CCL3L1, RPS26, CCL19, RNF187, FOXI3, YIF1B, LMTK1, AGAP2-AS1, VIPR2, C19orf25, SZRD1, NFAM1, GAREM2, LMX1A, ZNF837, ATP6V0E1, IFI27L2, SLC16A11,
SCYL2, CRMA, COMP, CYP3A43, SLC19A3, DCD, PLEKHH1, LINC01588, SLC19A4P, TAP1, TRPV2, TBX6, NTPCR, NKX3-1, LANCL1, VAC14, C8orf74, POC1B, TMEM132E, PKP1, LOC441528, ALDOB, MRGPRX4, IGHG2, CCM2L,
RTBDN, TAS1R1, RBX1, GDF2, PLAC8, DAZAP2, PHOSPHO1, KCNK15, KANK3, HOXB7, GJA9, PRDM10-DT, SOCS3, KRT38, SCARA3, CARD10, SLC38A3, CBARP, LINGO4, MSN, F2RL2, SRARP, SLC45A3, STRA6, IRF8,
SLC38A5, IGF2BP1, SNRPC, FGF21, GMCL2, FOXD2, IPO13, LPO, MYO3A, UCN, TMEM204, UCK2, WDR62, SLC25A51, GATAD2A, PAK2, BAG3, WASHC5, TFDP2, RDH16, ARHGAP17, KCTD9P6, CLDN16, LRRC8A, OR11H12,
RHOG, TTC12, CYP4A11, SPRR1A, LRIT1, C11orf65, TGFB1, THOC6, GPSM3, CCDC184, KRTAP8-1, GLIS3-AS1, ADAM7, PRDM7, KRTAP20-1, DENND2A, LIAT1, IL2RB, RNASE2CP, IL38, APCDD1L, EML1, TBX21, PAFAH1B2, ARAP1,
LOC392196, C19orf53, GGACT, PHF7, HSBP1L1, CYP2D7, SWSAP1, APCS, ACSBG1, STAB1, KIF26A, CLPB, IL18BP, MAGEA10, POM121L4P, ABCB1, CEP350, ZNF646, HMMR, PI16, PRSS47P, ITIH6, PKP3, ENDOD1, CHMP4C,
DEFB132, CCP110, PSMD8, NIPSNAP3A, SHC1, TMPRSS11E, SOX18, UTRN, RBAKDN, TMPRSS6, LBH, CPT1A, NBR2, PPDPF, C20orf173, MTA2, ZNF593, POLR3D, OLIG1, ZBTB47, HAS1, PAQR6, LYNX1, HDLBP, GNG5,
HHLA2, TMBIM4, SCIMP, ABCG2, LIN28A, GAN, MEAK7, DMBT1, CCDC160, PRIMA1, PPBPP1, SIGLEC15, IL17C, TRMT61A, A2M, OTOP2, GUCD1, TBXAS1, SPMAP2, SLC22A13, SLC16A1, LCE3B, SPATA25, LINC02381, FAM234A,
GSS, KIR3DL1, EML2, HLA-DRB3, WASHC4, SLC34A1, PRSS2, GLIPR2, CARD14, NTN3, NME8, LHX3, MRAP, SPACA3, KRTAP3-2, CYP24A1, TPD52L1, AKT1S1, SCN4A, TPPP2, NEK6, FABP4, PFN1, LTA, KCNJ10,
RAB18, FGF23, FTHL17, AMFR, TAS2R50, ADRB2, GYG1, DNAJC14, CELA2B, RAB5C, LARP6, DOCK6, MMP7, COL6A5, SH2D3A, PMP22, TMEM174, ETS1, SPOUT1, SYT15, TGM2, UNC93B1, MPST, SHISA4, ZMYND15,
MAPKAPK3, RAB39A, GALNT2, SOX8, CERS2, TMEM201, PSD4, MFNG, PROSER2, PCTP, PLA2G4F, VGLL2, LGI3, FOXN4, TMEM223, ARRDC1-AS1, MBNL2, CLIC1, LINC01191, ATOSB, EPHX1, FAM201A, ORAI1, POU2F3, FCAMR,
KRTAP19-5, LOC441455, MPL, RHOD, PARP12, HOXB4, KRTAP19-4, TTLL8, KIF13B, NFATC1, PCED1B, MTMR2, NLRP4, APOL4, TMEM214, TOR4A, CANT1, SAPCD2, DDR1, PARP1, PMAIP1, LCN9, SLC3A2, FGF6, TMEM209,
LIFR, RHOB, FKBP9, SLC35B2, MEGF6, MRPL52, NTN1, IDH3G, PDE6H, AADACL3, OR2A14, UBE2R2, CREB5, FXYD2, SPIB, MAP2K5, RUNX3, KRTAP10-7, MRPS14, OR2T27, TYRP1, CHI3L1, ZBTB42, PECAM1, PLCXD2,
PIGM, MPI, SHH, PALM, MAPK3, LOC100294391, CLEC12A, FA2H, ZNF672, MYO10, LBR, PLBD2, SEC22C, DCAF8L1, LIPN, ITIH2, GFRA1, BATF2, CYYR1, ZNF787, FMO4, CHMP6, LCN12, EMILIN1, EGFLAM,
BCDIN3D, KLF3, GYG2, THTPA, ARHGEF1, RAB1B, SH3BGRL3, TCN1, RRBP1, SEPHS1P4, GPR62, ACSM2A, SPATA18, MSI1, ADGRA2, NCR1, POMC, NOTCH3, DUX4L3, METTL22, KRTAP10-10, RASSF10, CBX2, ABCC6, POLD4,
IDO1, GGT3P, CCL18, PPP4C, FBN3, KCNG1, KCNJ2, PAX8, SMC4, KRTAP3-1, CPT2, SEMA6A, AMOTL2, KCNG4, LIM2, DISP1, TCEA3, SLC50A1, EML3, BEST2, FRMD1, LOC441228, OR10Q1, ACP5, FGF1,
TKT, PAK4, SHROOM4, LMOD1, APH1B, SDC3, SLC10A4, IGF2-AS, TMEM53, ALAS2, HOXA2, MDFI, PALM3, NOTCH1, FGF18, VAMP1, CLTRN, ABTB2, CYB5D2, RIN3, GGTLC2, SLC35G1, TACSTD2, MYBL2, LILRA6,
THUMPD3, GJC2, ST3GAL4, CHAC2, MYO15B, GSTA5, CIBAR2, PRR25, HEY2, CPXM2, TEX13B, KRTAP13-1, MYRF, NOS3, AAR2, PPIC, PABPC4L, DDIT4L, NOSTRIN, UFD1, CLDND2, PDCD4-AS1, AHCYL2, CASKIN2, PAPPA,
HOXB3, HR, TAX1BP3, ZDHHC24, NCAPD2, HOXD3, EIF5A, SUN2, PGPEP1, RDH14, KIFC1, ZNF213, SNX8, KCTD21, NPSA, PHLDA3, CCNB1, TPPP3, HOXA11, LINC00482, ZNF668, HOXA3, AQP6, OAS2, PAQR4,
EMILIN2, FOXA3, BDNF-AS, DEFB135, PTH1R, CCDC71, UBE2G1, FHIT, SLC12A9, CSRP2, UQCR11, BRCA1, TMEM14C, MR1, LGALS9, NOP9, NID1, HEG1, TKTL1, NEFM, STK39, PLEKHH2, CALD1, ANXA2P3, FOXC1,
ADAMTS7P3, NUTF2, BLOC1S3, CSAG4, HEATR5A, FAABTP, WDR83OS, GGT1, PELO, KATNIP, MUC12, ITIH5, NLRC3, SETD9, LY9, SLC7A10, PLEC, AGPAT4-IT1, SLC6A5, SRP14P1, CARD9, HSPB9, VAMP8, KRTAP2-1, FITM1,
MOCS1, TMPRSS12, IL17REL, DENND1B, PRKACA, NHERF2, VAV2, SRPRA, MLPH, PIGV, ELOB, EPB41L4A, DOK1, TIE1, IRX3, HBBP1, TMEM143, RABAC1, IARS2, WARS1, LBX2, TAFA5, ELOVL1, CENPU, CXCR1,
FGF8, FGD2, OR2M7, ALKBH7, SPECC1L, TLX1, FAM151A, ADI1, CNDP2, CYB5R1, LINC00938, KLK6, PYY2, MAS1L, LGALS3BP, SH3TC2, TXNL1, PRKCH, IGFLR1, SPTAN1, RBPMS, STAU1, OLMALINC, GNG11, KLKB1,
GLB1, SLC7A1, WBP1L, MAP3K11, LSS, MCC, SLC29A4, NIBAN2, POPDC1, VAT1L, PRM2, SALL1, ROPN1, MAPK7, TMEM63A, SYNGR2, DIABLO, TMEM229A, TCN2, DERA, OR7E24, HCAR1, ATF5, ACP4, PRSS53,
CYSLTR1, VWA7, TMEM40, H2AC6, TFE3, PRKCQ-AS1, HDAC1, POU3F2, VMA22, TWIST1, TRH, PERP, SPN, LZIC, LOC100131170, CALU, ICAM3, SASH3, NARS1, TCIRG1, LOC440934, CHRNG, PI4K2A, DPP9, SLC2A1,
PTPN23, ANKRD22, KLHDC7A, GNPDA1, FAHD2A, HLA-F, LRRC30, MT1X, TRIM36, GJB1, CD82, LDHB, CCL17, TUBB7P, DCTN4, FZD10, NKX6-2, CTIF, ANXA2R, PML, DNAAF9, DAPK2, LGALS14, TGFB1I1, LINC01126,
SLC6A4, LYZL1, PSMD13, MATN1-AS1, MAG, PIP, YIF1A, MYL12A, RXRG, TRAF4, TIPIN, OR2T4, KDSR, UTP15, RBMY1A1, CABP4, AZU1, SYNM, TMEM88, TEN1, NFE2, OR3A1, LMCD1, TSKU, TFEB,
ITGAD, ALDH16A1, MYCT1, RTKN, MMP19, STBD1, ACKR5, ZBED3, INO80B, C3AR1, STK32A, KPNA4, PRDX1, ATP6V0A4, FAM201B, GDF7, ZDHHC9, LGALS8, TROAP, SERPINA6, PWWP2B, CENPB, JMJD1C-AS1, OR2T5, SLC11A2,
TJAP1, MEFV, ARSD, ANGEL1, MOGS, RIPK2, NRP1, THBS4, OLIG2, ACTL6A, CPEB2, NEMP2, LMO2, SLC25A33, CRYBB1, TESK2, OR4X2, KRT83, LOC100132977, WASF2, TMSB4Y, FAM86B3P, GNA14, NKX2-2, KLC1,
TGM7, SBK2, SEC14L4, CHRM4, TUBG1, CLCA4, BOLA2, HOXB2, SRC, PFDN1, DHRSX, MIR646HG, NHSL1, PEX7, GMNC, ATIC, LOC284912, MRPL36, MMRN2, IGFALS, CST5, SAP30L, LRTOMT, SCP2D1-AS1, NDUFS7,
CASP10, KRTAP22-1, MESP2, PRRG1, OLFML3, RAB14, RFFL, IP6K3, SLC29A3, SERPINB8, OR8G2P, ACAA1, CPTP, LOC391334, DPP3, TMEM184C, SYVN1, SLC35F6, RFNG, QPRT, SULT2B1, HTRA1, SLC35D2, HTR6, TMEM273,
ADRA1D, PEAR1, ITPKB, TOM1L2, KRTCAP2, TOP1MT, MYOZ3, CSRP1, CACNG5, LAMA3, PODN, KRT10-AS1, SYDE1, LPAL2, VMP1, CNR2, ARHGAP27, C1orf122, STRADB, LLGL1, SMAD7, CEACAM16, EP400P1, IRAK2, LITAF,
RIPK4, C7, CGNL1, ESYT2, CALCOCO2, CTNS, CORO1B, C2orf72, CCL2, KIF11, DUSP16, EMC2, SLC5A10, C12orf76, NR2E3, CD3D, AMER1, OR6C74, ARRDC4, BCORP1, MAGEA5P, OR52N4, KCNQ1DN, LINC00926, SH2D2A,
S100A5, LY6S-AS1, SLC19A1, ANG, CIROZ, TJP1, TNFSF10, AP3B1, GDAP2, LMF2, NIPAL4, FBXL7, ARTN, CAPN1, POLM, VPREB3, POGK, EIF4E2, RCBTB2, OR2T6, POM121C, KRT81, OR6W1P, LOC440181, UNC13D,
ART5, NOL6, EFS, PLEKHG1, SLC25A15, SSX2B, TRAPPC3, NRG1, DMRT2, FNTB, EMB, FOXC2, RALA, LRP6, CDC50B, ARHGEF37, IVNS1ABP
